Organism: Mus musculus
Source: Gene Ontology annotations
Aspect: biological process
Further genes annotated only to more specific terms: 335
Evidence codes: IEA electronic annotation; IMP mutant phenotype; ISO sequence orthology

Genes annotated directly (4):
- Bcl6 (B cell leukemia/lymphoma 6): involved in, IEA
- Clec7a (C-type lectin domain family 7, member a): involved in, ISO
- Il6 (interleukin 6): involved in, IEA
- Sash3 (SAM and SH3 domain containing 3): acts upstream of or within, IMP PMID:16227612

GO term: positive regulation of lymphocyte activation
Any process that activates or increases the frequency, rate or extent of lymphocyte activation.
Identifier: GO:0051251
Synonyms: up regulation of lymphocyte activation; up-regulation of lymphocyte activation; upregulation of lymphocyte activation
Parent terms: is a positive regulation of leukocyte activation; is a regulation of lymphocyte activation
Regulates: positively regulates lymphocyte activation
Child terms with annotated genes: lymphocyte costimulation (30); positive regulation of natural killer cell activation (29); positive regulation of lymphocyte differentiation (144); positive regulation of lymphocyte proliferation (154); positive regulation of T cell activation (253); positive regulation of B cell activation (94)
